# Richter'S Syndrome

Organism: Homo sapiens
Source: Harmonizome dataset DisGeNET Gene-Disease Associations
Set type: disease
Association: gene-disease associations curated from genetic association studies
Measurement: genetic association by data aggregation from genome-wide association and other genetic association studies

Genes (49):
NOTCH1 TCL1A HMGA2 CD274 BMI1 TCL1B LOC102724971 CDKN1B TMED7 CREBBP SLC35B2 AICDA DCTN6 CCND1 TICAM2 IGL TET2 SMUG1 PSMD9 SYK SF3B1 TMED7-TICAM2 CD19 CD52 PLCG2
ZAP70 BTK CIB1 CD38 ITGA4 IFI27 BIRC3 LRP4 PLCG1 ZNRD2 IGH MLH1 TK1 LOC102723407 CDKN2A CDKN1A BCL6 SLC7A4 TP53 ATM MYC BCL2 OSM FBXW7

Link: https://www.disgenet.org/browser/0/1/0/C0349631
